Relations of Homo sapiens CAPG in MSigDB transcription factor motif sets, through Pathway Commons

CAPG has its expression controlled by MAZ; PTF1A; ZNF384.